Organism: Caenorhabditis elegans
Source: Alliance of Genome Resources curated wild-type expression

Genes expressed here (31):
- arl-6 (ADP-ribosylation factor-like protein 6): (Nematoda Life Stage, in situ reporter) PMID:15314642
- osm-9 (Ion transport domain-containing protein): (Nematoda Life Stage, in situ reporter) PMID:18037411
- sop-3 (Mediator complex subunit 1;Mediator of RNA polymerase II transcription subunit 1.1): (Nematoda Life Stage, in situ reporter) PMID:11171401
- ins-2 (putative insulin-like peptide beta-type 2): (Nematoda Life Stage, in situ reporter) PMID:11274053
- bbs-1 (BBSome complex member BBS1): (Nematoda Life Stage, in situ reporter) PMID:14520415
- lov-1 (Location of vulva defective 1): (Nematoda Life Stage, in situ reporter) PMID:10517638; (Nematoda Life Stage, in situ reporter) PMID:15563610
- mec-6 (Mechanosensory abnormality protein 6): (Nematoda Life Stage, in situ reporter) PMID:12478294
- mab-20 (Semaphorin-2A): (Nematoda Life Stage, in situ reporter) PMID:10648234
- klp-6 (Kinesin-like protein): (Nematoda Life Stage, in situ reporter) PMID:15753033
- unc-130 (Forkhead box protein unc-130): (Nematoda Life Stage, in situ reporter) PMID:11018016
- ldb-1 (LIM domain-binding protein 1;LIM interaction domain-containing protein): (Nematoda Life Stage, in situ reporter) PMID:10993673
- bbs-2 (BBSome complex member bbs-2): (Nematoda Life Stage, in situ reporter) PMID:14520415
- bbs-5 (BBSome complex member bbs-5): (Nematoda Life Stage, in situ reporter) PMID:15137946
- nphp-4 (uncharacterized protein): (Nematoda Life Stage, in situ reporter) PMID:15817158
- eat-4 (Major facilitator superfamily (MFS) profile domain-containing protein;putative vesicular glutamate transporter eat-4): (Nematoda Life Stage, in situ reporter) PMID:33378642
- flp-6 (QQDSEVEREMM): (Nematoda Life Stage, in situ reporter) PMID:15081363
- ida-1 (Receptor-type tyrosine-protein phosphatase-like ida-1): (Nematoda Life Stage, in situ reporter) PMID:11086294
- stam-1 (Signal transducing adapter molecule 1): (Nematoda Life Stage, in situ reporter) PMID:17581863
- osm-12 (BBSome complex member bbs-7): (Nematoda Life Stage, in situ reporter) PMID:14520415
- osm-5 (Intraflagellar transport protein 88 homolog): (Nematoda Life Stage, immunohistochemistry) PMID:11290289; (Nematoda Life Stage, in situ reporter) PMID:11290289
- eat-20 (Abnormal pharyngeal pumping eat-20): (Nematoda Life Stage, immunohistochemistry) PMID:10655217
- nphp-1 (Nephrocystin-1-like protein): (Nematoda Life Stage, in situ reporter) PMID:15817158
- arl-13 (ADP-ribosylation factor-like protein 13B): (Nematoda Life Stage, in situ reporter) PMID:15314642
- che-13 (Intraflagellar transport protein che-13): (Nematoda Life Stage, in situ reporter) PMID:12651157
- mab-3 (Protein male abnormal 3): (Nematoda Life Stage, in situ reporter) PMID:11003845
- che-2 (WD_REPEATS_REGION domain-containing protein): (Nematoda Life Stage, in situ reporter) PMID:10518500
- pkd-2 (Polycystin-2): (Nematoda Life Stage, immunohistochemistry) PMID:11553327; (Nematoda Life Stage, in situ reporter) PMID:11553327; 5 more
- atp-2 (ATP synthase subunit beta, mitochondrial): (Nematoda Life Stage, in situ reporter) PMID:15563610
- gly-2 (Alpha-1,6-mannosylglycoprotein 6-beta-N-acetylglucosaminyltransferase): (Nematoda Life Stage, in situ reporter) PMID:11937505
- bbs-8 (Tetratricopeptide repeat protein 8): (Nematoda Life Stage, in situ reporter) PMID:14520415
- cwp-5 (Coexpressed With Polycystins): (Nematoda Life Stage, in situ reporter) PMID:20223935

Structure: R2BL
Post-embryonic cell of pedigree V6L.papapapa, male sensory rays, neuron, darkly staining tip, open to outside.
Identifier: WBbt:0004040
Synonyms: V6L.papapapa
Parent terms: is a post-embryonic cell; is a R2B; part of ray 2 left
